Organism: Xenopus tropicalis
Source: Alliance of Genome Resources disease annotations
Evidence codes: IEA electronic annotation

Associated genes (1):
- ciroz (ciliated left-right organizer protein containing ZP-N domains): implicated via orthology, IEA based on Ciroz (Mmu)

Further genes annotated to more specific terms (15):
ap1b1, ccdc39, daw1, dnaaf3, dnah11, dnah5, dnai1, dnai2, drc1, foxj1, mbl2, odad2, odad3, slit2, zic3

Disease: dextrocardia
A congenital defect in which the heart is located on the right side of the THORAX instead of on the left side (levocardia, the normal position). When dextrocardia is accompanied with inverted HEART ATRIA, a right-sided STOMACH, and a left-sided LIVER, the combination is called dextrocardia with SITUS INVERSUS. Dextrocardia may adversely affect other thoracic organs.
Identifier: DOID:9565
Synonyms: Dextrocardias; heart predominantly in right hemithorax
Parent terms: is a congenital heart disease
Child terms with annotated genes: Kartagener syndrome (15); visceral heterotaxy 1 (1)
